Set: oligodendrocyte development
Species: Homo sapiens
Database: Harmonizome dataset GO Biological Process Annotations 2015
Description: The process aimed at the progression of an oligodendrocyte over time, from initial commitment of the cell to a specific fate, to the fully functional differentiated cell. An oligodendrocyte is a type of glial cell involved in myelinating the axons in the central nervous system. (Gene Ontology, GO_0014003)
Link: http://amigo.geneontology.org/amigo/term/GO:0014003
Set type: biological process

Genes (21):
- ASCL1 (achaete-scute family bHLH transcription factor 1)
- CD9 (CD9 molecule)
- EIF2B1 (eukaryotic translation initiation factor 2B subunit alpha)
- EIF2B2 (eukaryotic translation initiation factor 2B subunit beta)
- EIF2B3 (eukaryotic translation initiation factor 2B subunit gamma)
- EIF2B4 (eukaryotic translation initiation factor 2B subunit delta)
- EIF2B5 (eukaryotic translation initiation factor 2B subunit epsilon)
- GSN (gelsolin)
- HDAC10 (histone deacetylase 10)
- HDAC11 (histone deacetylase 11)
- HES5 (hes family bHLH transcription factor 5)
- ID2 (inhibitor of DNA binding 2)
- LYN (LYN proto-oncogene, Src family tyrosine kinase)
- MED12 (mediator complex subunit 12)
- MYRF (myelin regulatory factor)
- NKX2-2 (NK2 homeobox 2)
- SHH (sonic hedgehog signaling molecule)
- SOX11 (SRY-box transcription factor 11)
- TCF7L2 (transcription factor 7 like 2)
- WASF3 (WASP family member 3)
- ZNF488 (zinc finger protein 488)
